negative regulation of cardiac conduction
Mus musculus, Gene Ontology annotations

Any process that stops, prevents or reduces the frequency, rate or extent of cardiac conduction.

Identifier: GO:1903780
Synonyms: down regulation of cardiac conduction; down-regulation of cardiac conduction; downregulation of cardiac conduction
Parent terms: is a negative regulation of biological process; is a regulation of cardiac conduction
Regulates: negatively regulates cardiac conduction
Aspect: biological process
Evidence codes: IMP mutant phenotype

Genes annotated directly (1):
- Gjd3 (gap junction protein, delta 3): involved in, IMP PMID:16571663
